GPI anchor biosynthetic process
Candida albicans SC5314, Gene Ontology annotations

The chemical reactions and pathways resulting in the formation of a glycosylphosphatidylinositol (GPI) anchor that attaches some membrane proteins to the lipid bilayer of the cell membrane. The phosphatidylinositol group is linked via the C-6 hydroxyl residue of inositol to a carbohydrate chain which is itself linked to the protein via an ethanolamine phosphate group, its amino group forming an amide linkage with the C-terminal carboxyl of the protein. Some GPI anchors have variants on this canonical linkage.

Identifier: GO:0006506
Synonyms: glycosylphosphatidylinositol biosynthesis; glycosylphosphatidylinositol biosynthetic process; GPI anchor anabolism; GPI anchor biosynthesis; GPI anchor formation; GPI anchor synthesis
Parent terms: is a GPI anchor metabolic process; is a glycolipid biosynthetic process; is a glycerophospholipid biosynthetic process; part of GPI anchored protein biosynthesis
Aspect: biological process
Evidence codes: IBA biological aspect of ancestor; IEA electronic annotation; IGI genetic interaction; IMP mutant phenotype; IPI physical interaction; ISA sequence alignment; ISS sequence or structural similarity; NAS non-traceable author statement

Genes annotated directly (12):
- GPI1 (phosphatidylinositol N-acetylglucosaminyltransferase): acts upstream of or within, NAS PMID:12384344 | involved in, IBA
- GPI14: acts upstream of or within, IMP PMID:27337589 | involved in, IBA
- CAALFM_C300470WA (uncharacterized protein): acts upstream of or within, IEA | involved in, IBA
- SMP3 (glycosylphosphatidylinositol-alpha 1,2 mannosyltransferase): acts upstream of or within, IGI with SGD:S000005675 PMID:15470093; IMP PMID:15470093; ISS PMID:11356840 | involved in, IBA
- SPT14 (phosphatidylinositol N-acetylglucosaminyltransferase): acts upstream of or within, IEA | involved in, IBA
- GPI19 (phosphatidylinositol N-acetylglucosaminyltransferase): acts upstream of or within, IGI with SGD:S000002845 PMID:20576690; IMP PMID:20576690; ISA PMID:20576690 | involved in, IBA
- CAALFM_C503460CA (uncharacterized protein): acts upstream of or within, IEA
- GWT1 (glucosaminyl-phosphotidylinositol O-acyltransferase): acts upstream of or within, IMP PMID:22143530 | involved in, IBA
- ERI1: acts upstream of or within, IMP PMID:39119676 | involved in, IBA
- CAALFM_C505210WA (uncharacterized protein): acts upstream of or within, IEA | involved in, IBA
- GPI2 (phosphatidylinositol N-acetylglucosaminyltransferase): acts upstream of or within, IMP PMID:24356967 | involved in, IBA
- ARV1 (sterol homeostasis protein): acts upstream of or within, IPI with CGD:CAL0000176510, CGD:CAL0000197896 PMID:40801327 | involved in, IBA

Genes annotated directly: involved in, IBA (11):
- CAALFM_C104280CA (GPI-anchor transamidase)
- CAALFM_C407200CA (putative lipid phosphatase)
- CAALFM_C505040WA (putative glycosylphosphatidylinositol-alpha 1,2 mannosyltransferase)
- CAALFM_C601370WA (uncharacterized protein)
- CWH43 (Cwh43p)
- DPM1 (dolichyl-phosphate beta-D-mannosyltransferase)
- GPI13 (mannose-ethanolamine phosphotransferase)
- GPI15
- GPI7 (mannose-ethanolamine phosphotransferase)
- GUP1 (O-acyltransferase)
- MCD4 (mannose-ethanolamine phosphotransferase)
